Pathway: BIOCARTA_PROTEASOME_PATHWAY
Species: Rattus norvegicus
Database: MSigDB C2, Enrichment Map gene sets
Note: members projected from human orthologs

Genes (19):
Psma1 Psma2 Psma3 Psma4 Psma5 Psma6 Psma7 Psmb1 Psmb2 Psmb3 Psmb4 Psmb5 Psmb6 Psmb7 Rpn1 Rpn2 Uba1 Ube2a Ube3a
